20215521-SuppTable2
Homo sapiens, Harmonizome dataset GeneSigDB Published Gene Signatures

Study: PMID:20215521
Link: http://genesigdb.org/genesigdb/signaturedetail.jsp?signatureId=20215521-SuppTable2
Set type: PubMedID
Association: gene-PubMedID associations by PubMedID of publication reporting gene signature
Measurement: association by data aggregation

Genes (29):
- ADM (adrenomedullin)
- ALCAM (activated leukocyte cell adhesion molecule)
- B4GALT1 (beta-1,4-galactosyltransferase 1)
- C4BPB (complement component 4 binding protein beta)
- CALR (calreticulin)
- CDA (cytidine deaminase)
- CES1 (carboxylesterase 1)
- CTSB (cathepsin B)
- DUSP1 (dual specificity phosphatase 1)
- FSTL3 (follistatin like 3)
- G0S2 (G0/G1 switch 2)
- IGFBP4 (insulin like growth factor binding protein 4)
- KLF4 (KLF transcription factor 4)
- KRT8 (keratin 8)
- LAMB3 (laminin subunit beta 3)
- MAFF (MAF bZIP transcription factor F)
- MAP7 (microtubule associated protein 7)
- MCAM (melanoma cell adhesion molecule)
- OPN3 (opsin 3)
- PSMB9 (proteasome 20S subunit beta 9)
- PTGS1 (prostaglandin-endoperoxide synthase 1)
- QPRT (quinolinate phosphoribosyltransferase)
- RHOB (ras homolog family member B)
- S100P (S100 calcium binding protein P)
- SAT1 (spermidine/spermine N1-acetyltransferase 1)
- SOD2 (superoxide dismutase 2)
- TCIM (transcriptional and immune response regulator)
- TM4SF1 (transmembrane 4 L six family member 1)
- TUBB2A (tubulin beta 2A class IIa)
